# Policapran

Organism: Homo sapiens
Source: DSigDB
Evidence: text mining of abstracts

Genes named with it (13):
- MMP9 (matrix metallopeptidase 9): PMID 20085585, 20085585, 22256767, 23969530, 23969530
- GTF2A1L (general transcription factor IIA subunit 1 like): PMID 20170142, 20880283, 25025303, 20151636, 24798482
- TFF2 (trefoil factor 2): PMID 21185262, 23167504, 22222156, 23712486, 24382626, 22892118
- BORA (BORA aurora kinase A activator): PMID 22186376, 24064962, 22228144, 24064963, 20660144
- MPO (myeloperoxidase): PMID 20410603, 22226271, 21910597, 24586097, 22895026
- CYLD (CYLD lysine 63 deubiquitinase): PMID 21429663, 20875702, 23413920, 23147443, 24044635
- INS (insulin): PMID 23555604, 23913805, 24604316, 23210628, 20233162, 20969941
- SLC25A16 (solute carrier family 25 member 16): PMID 21081255, 24259519, 24912885, 21777008, 22818949
- IL6 (interleukin 6): PMID 22203967, 20961992, 24487078, 24487078, 23290472, 21139687
- DSC2 (desmocollin 2): PMID 22097855, 22497141, 20139493, 19922163, 22359148
- NRG1 (neuregulin 1): PMID 23286273, 23031317, 24671592, 23658356, 23148239, 23031620
- BBS9 (Bardet-Biedl syndrome 9): PMID 22320095, 24792532, 22778554, 20875570, 24361289, 24231141
- JUP (junction plakoglobin): PMID 21971608, 23010721, 24480573, 24949255, 22759537, 23603682
